apoptosis: decreased (methyl methanesulfonate)
Saccharomyces cerevisiae S288C, Saccharomyces Genome Database phenotype annotations

Parent terms: is a apoptosis: decreased

Genes whose perturbation gives this phenotype (14):
- CHK1 (serine/threonine protein kinase CHK1): null, heterozygous diploid, decreased apoptosis in response to MMS treatment PMID:23531409
- CTF8 (Ctf8p): null, heterozygous diploid, decreased apoptosis in response to MMS treatment PMID:23531409
- DNL4 (DNA ligase (ATP) DNL4): null, heterozygous diploid, decreased apoptosis in response to MMS treatment PMID:23531409
- MAD1 (coiled-coil domain-containing protein MAD1): null, heterozygous diploid, decreased apoptosis in response to MMS treatment PMID:23531409
- MEU1 (S-methyl-5-thioadenosine phosphorylase): null, heterozygous diploid, decreased apoptosis in response to MMS treatment PMID:23531409
- MLH1 (mismatch repair ATPase MLH1): null, heterozygous diploid, decreased apoptosis in response to MMS treatment PMID:23531409
- MSH2 (mismatch repair ATPase MSH2): null, heterozygous diploid, decreased apoptosis in response to MMS treatment PMID:23531409
- MUS81 (Mus81p): null, heterozygous diploid, decreased apoptosis in response to MMS treatment PMID:23531409
- RAD1 (ssDNA endodeoxyribonuclease RAD1): null, heterozygous diploid, decreased apoptosis in response to MMS treatment PMID:23531409
- RAD54 (DNA-dependent ATPase RAD54): null, heterozygous diploid, decreased apoptosis in response to MMS treatment PMID:23531409
- SMC3 (cohesin subunit SMC3): null, heterozygous diploid, decreased apoptosis in response to MMS treatment PMID:23531409
- TOP1 (DNA topoisomerase 1): null, heterozygous diploid, decreased apoptosis in response to MMS treatment PMID:23531409
- TPD3 (protein phosphatase 2A structural subunit TPD3): null, heterozygous diploid, decreased apoptosis in response to MMS treatment PMID:23531409
- UBX4 (Ubx4p): null, heterozygous diploid, decreased apoptosis in response to MMS treatment PMID:23531409
